# nonassociative learning

Organism: Homo sapiens
Source: Gene Ontology annotations
Aspect: biological process
Evidence codes: IEA electronic annotation; ISS sequence or structural similarity

A simple form of learning whereby the repeated presence of a stimulus leads to a change in the probability or strength of the response to that stimulus. There is no association of one type of stimulus with another, rather it is a generalized response to the environment.

Genes annotated directly (1):
- MAPK8IP2 (mitogen-activated protein kinase 8 interacting protein 2): involved in, ISS; IEA

Further genes annotated to more specific terms (2):
HTR2A, SHANK1

Identifier: GO:0046958
Synonyms: unconditional response
Parent terms: is a learning
Child terms with annotated genes: habituation (1); sensitization (1)
